Set: IV (part 2 of 2)
Species: Homo sapiens
Database: Harmonizome dataset Allen Brain Atlas Adult Human Brain Tissue Gene Expression Profiles
Set type: tissue
Association: gene-tissue associations by differential expression of gene across tissues
Measurement: gene expression by microarray

High expression, continued:
DHX38 SIPA1L3 NR2F2-AS1 GNA11 DGCR8 JMJD7-PLA2G4B REV3L PRPSAP2 WRNIP1 ZNF827 EWSR1 AQP3 MOSPD3 CAND1 TRMT61B ZNF654 PKD1P1 RASSF1 MBTPS2 ZBTB6 OR5C1 TRARG1 FCSK RANBP1 TAS2R45
CSPP1 STARD9 PSMA2 ZNF605 ACP7 SLC25A34 GCNT1 FAM13A-AS1 PROM2 CENPC CCDC107 NDUFB11 CEP57 RPL24 SNHG8 TRMT11 PRKCZ CYB5R4 SLC75A1 TMEM259 NBEAL2 CCDC82 RPL11 MED25 CCDC12
FKBP14 RSF1 ARF6 PSIP1 DPY19L1P1 MBD5 PSMA1 MAML2 ZC3H18 DUOXA2 C8orf76 CKAP2 ZNF384 CC2D1A FCAMR SPINT1 KLHL17 USPL1 AFG2A LOC100129616 POLD2 SNIP1 HNRNPA1P33 CUZD1 DOP1A
MEI1 GLRX CGN ASB7 GTF3C2 H3C8 CD40 ZNF768 FOXO3 TAS2R20 PAGR1 SLC33A1 DNAH2 RABGGTB ZNF721 ZNF700 ZNF566 CDK9 RBCK1 TREX2 ZNF678 SYTL1 SALL4 ZNF841 RPS7
HMGN1 ASPH UBTF TPRA1 TRNAU1AP ESCO1 UBAC2 ZSCAN9 OR10K1 TAS2R46 KCTD2 SYNE2 SOCS5 PCDHGA5 NPEPL1 LRRC37B ZNF426 MAP3K12 PRPF3 LINC01530 BTG1 TRPM7 ACAP3 SNRPE AXIN1
ACTL6B PPP4R3A PTPRR BTBD7 TK1 RTL5 H4C3 LOC392145 PCBP4 MON2 OR8B12 ZDHHC13 RAVER2 RAI2 KMT2B ZNF324 LINC00667 TMEM102 STK38 CEP295 FEM1A ZNF655 FSCN2 ZNF840P PDXDC2P-NPIPB14P
KRTAP4-4 PGBD1 ZNF629 SPMIP4 SLC25A38 ERC1 CBLN3 SLC37A3 IK DCAF8 COL4A1 DDIT4 METTL17 RPL18 KIF1B H2AC8 ZNF559 ZMYM5 IREB2 USP45 SH2B1 NPM1P39 CELA1 USP28 DHX32
GPSM1 LLGL2 RGN ZNF180 GPT C14orf132 ERGIC2 ZNF454 CCDC28B LINC00324 ANKAR NUP188 ARRB2 GPATCH1 NCOA5 HSCB PRSS38 RPL6

Low expression (2172):
LRRC55, IL4R, PTPRJ, RBP4, OLR1, PDE4B, MALL, ATP2C2, CMAHP, ARHGDIB, HHEX, HMOX1, SLIT2, HERC5, BCL2, SALL1, ANKRD30BL, IGSF1, MKRN3, ZSCAN5A, IRAK3, MARCHF1, LRIG3, SPON1, IGSF11,
PAPSS2, ETS1, E2F3, PAMR1, VRK2, FGD4, PDE7B, ZNRD2, CRYBG3, PLCB2, SYNE3, IL6R, CTAGE11P, ST6GAL1, HERC6, POU3F2, GPR183, HDGFL1, PLAAT2, TENM2, ZNF366, ALDH4A1, CDCA7, CDK6, KLRC3,
QPCT, CD38, LPCAT2, MT1E, STARD13, CDH11, GALNT10, GJB6, FKBP9P1, TSHZ2, CD68, FIGN, TCIM, LRP5L, ZEB2, CHEK1, FOXO1, PNPO, TSGA10, LOXL1, GLIS3, INHBB, ALB, SLC39A11, SLC25A48,
CGNL1, ANGEL1, EYA4, MTTP, RNASET2, ARRDC2, CDC14A, PDE6B, LOC399815, ZNF396, LOC100289058, LHFPL2, DYNLL1, DMGDH, MCUB, ELF4, TTC28, PHLDA3, ARHGAP25, EYA1, GNG8, CACNA2D4, LOC441052, GPC5, ZFP36L2,
PCGF5, SEMA6D, PHF11, SGK3, TTF2, DUSP18, XRCC4, MT2A, CH25H, HEG1, ANGPTL4, FZD5, NWD1, LY96, GAB2, SLITRK2, BRCA1, PEAK1, CIMIP5, GRID1, ACER3, HSF2BP, NECAB1, APBB2, APP,
THBS4, TNFRSF1A, CCDC191, KIF19, FNDC3B, FRMD4B, C6orf62, PCDH10, CMPK2, CFAP46, SLC39A12, DUSP22, SLC17A8, BICC1, UCHL1, PABIR3, ATXN10, DHRS3, PDE8A, SH3KBP1, GAL3ST4, IRAK4, MYBPC1, NRAS, KPNA3,
PCOLCE2, DIRAS3, REP15, TPPP, TADA3, SAMD15, KIRREL2, SLC35F1, SAMD5, LHX6, SIPA1L2, ARHGDIA, DRC1, TSKU, MT1G, LPAR1, FCGBP, APCDD1, DNAI7, IER3, TSPYL5, RHOU, PTPN14, DACH2, SUSD1,
DIAPH2, GNB4, SLC24A1, LOC145837, AGPAT4, PDE8B, GPR88, EMG1, ADGRG6, KCNE4, MAP4K4, TAOK1, POPDC3, CFAP58, GFRA1, CMKLR1, PRKCQ-AS1, TEK, ZFHX4-AS1, BLOC1S1, SYT5, LEF1, LRRC27, NEDD9, CFAP276,
CKMT2, FAM124A, PDK4, CDH19, WLS, PLXDC2, GGN, LOC729722, F3, COL12A1, DDX60, LIMCH1, PRKG2, SOX5, MBNL3, PRRG1, RNF144B, HTATIP2, IRAG1, SLC38A3, XRCC5, TRIM34, NEMP2, CXCL14, FYCO1,
CAT, CHEK2P2, SPRED1, FGD5, FTL, ZNF217, PSAT1, SLC10A4, SH3BP4, TRIM14, FGF13, PDGFRB, CPO, PROM1, RHOBTB1, EPCAM, CALU, IFT70B, ZC3HAV1, CENPO, PTPN13, RAB3IL1, LAMC3, CCNI2, POC1A,
RBMS3, FCGR3A, KIF11, CABLES1, SPATA4, ACOX3, DCLK2, AGA, EVI2A, POPDC1, CHMP4B, CHEK2, ALK, GEM, JCAD, NRARP, CCDC68, EYA2, TTC23L, ADM, NOTCH1, FOXA2, RSAD2, VSTM1, CHRFAM7A,
S100A1, NR0B1, ADA, PPP2R5A, CRHBP, KLRC2, CANT1, MBP, PDGFC, LAYN, ZMYND12, APLF, CD86, ID1, SLC49A4, NR2F2, SLCO1A2, DTX3L, ROBO1, AKIRIN2, MAP3K8, ERBIN, MYO10, HIGD2B, TNFAIP6,
SNTA1, NUDT14, NAV1, DUSP7, RIOX2, IL10RA, TMEM135, FRAS1, KPNA1, ZZZ3, CHST11, EGLN3, RNF125, KDR, SATB2, TMTC1, EDIL3, EZR, P2RY12, ISOC1, OLFM2, LY6H, PRR18, NT5E, COL9A1,
STON2, KIF6, GGTA1P, LRP4, CDH8, CPT1A, CTSS, BCAS1, MOCS1, ZFHX4, TTLL7, PPP1R42, SPATA6, DOCK4, TMEM54, PSRC1, C1GALT1, RAP2B, PODXL, MLEC, RHOA, NECAB2, KXD1, PACRG, PLEKHG3,
HS6ST3, CPEB2, NDC1, RBM20, AKIRIN1, BIRC3, CLPTM1L, NEK10, TAC1, LRRC43, TMCC3, GNAQ, HTR7, CD226, MDH1B, MEAF6, OXGR1, NTSR2, KCNS3, MAOA, GLUD2, TMSB4Y, VANGL1, PTGIS, ANTXR2,
TLL2, MYO1B, C1QL2, LINC00545, MR1, MT1M, ITPR2, ABR, CSF1R, FAT3, CRYGD, DCX, PDLIM7, HYCC1, BHLHE40, MT1L, MYOF, HTR4, HPSE2, GSTT2, AP2B1, ABLIM2, GALNT6, CPM, NOX4,
NIPA1, ARHGAP35, ARHGEF10, PRDM16-DT, GRAMD1C, BARD1, STUM, LYRM9, SHC4, MAPRE1, SASH1, SPAG6, MILR1, DCC, RIN2, RUNX2, NFE2L1, MPL, PITPNC1, ST8SIA4, CFD, NUTF2, DPYD, SLC12A6, DPM2,
LACC1, GYG2, PPP2R2B, SIL1, NELFE, LDB3, DDX60L, CFAP73, SPCS1, LRRC8C, ATP13A4, C11orf97, ACE, IGSF6, WDR35, CHRDL2, PLAAT4, OAS3, SYT16, PCSK1, CXCL2, PDGFRA, SOX2-OT, OR13C5, MTURN,
THEMIS2, PALM2AKAP2, TAFA4, IL34, PRKD2, TAF10, SHROOM4, LINC01590, BCAN, SHE, PEDS1-UBE2V1, PTP4A1, ABCD1, HHIP, KLRC4, SPTBN1, CTSO, VXN, SLC1A2, RAC2, IL18R1, BTG3, C1orf52, RPA4, ST3GAL5,
CCN5, C8orf48, SLC30A9, NKAIN3, VWA5A, FMO4, HPGD, LARP1, DUSP19, MATN1-AS1, CELSR2, HSD17B12, OC90, SHTN1, CES5A, REXO1, CLIC4, MAN2A1, KIAA1549, HBG1, ANKMY2, BZW1, EFHD1, PARP3, SARAF,
UBALD2, MYBPHL, MIR100HG, PAPSS1, SLC9A2, CALY, MATN3, MPC2, SORT1, FYB1, DISC1, HSPA2, SLC40A1, CNOT11, FBXO36, RAPGEF3, WBP11, ITM2C, GNA14, HTRA1, SERINC5, HTR2A, LHPP, ZSWIM6, ATAD2,
VSTM2A, GBA1, SOX6, ENG, CXADR, CPNE4, GLUD1, SLC2A4, JAM3, ITGA1, SLC1A4, FRK, LINC03122, TOM1L2, OLIG1, PSMB2, KCNA4, ADCY7, EXOC6B, OPALIN, NRGN, HHAT, CASP7, SOX11, SAMSN1,
GMIP, FKBP5, EMP1, LMO1, ULK4, CTAGE9, SCARB1, TENM4, MN1, MT1B, KIAA1671, KIF13B, SPIN4, TFEC, JAM2, KIF26A, SPAG16, AGRN, NFASC, PDGFA, CDH6, DAAM2, KLF4, SWAP70, MAPRE2,
F13A1, IL13RA2, SPTLC2, MAN2B2, ARNT2, SLCO2B1, PRICKLE2, PPIF, PRXL2B, NLRP3, STX17, LTBP4, SH3TC2, MYDGF, TMEM100, UQCC5, MVB12B, EGFL7, NEO1, TBL1Y, CFAP52, HSPB8, ZNF473CR, SMIM10L2B, MAGT1,
NTPCR, FGD3, INF2, CCDC102B, SSTR1, PCDH11Y, CREG2, ROPN1L, TSPAN6, CTSV, SLC14A1, SH3BGRL, TACC1, SNX1, APBB1IP, FANCL, CCN2, SYT6, EFCAB5, ABI3BP, AEBP1, ASXL3, TRIM49, CPD, TMEFF2,
TMEM229A, IL13RA1, TRAF3IP3, SILC1, CCDC170, DIMT1, C10orf90, ZMAT4, USP14, ARPC5, ACVR1C, LRRTM4, RBP7, C6orf89, CD33, SNORC, GLUL, TAFA1, PPFIA2, HEMK2, RHOQ, RAD51D, LINC01102, PDK3, ZFP69B,
FNIP1, C1orf198, RFFL, SLC12A7, PEBP4, HSBP1, RNASE6, TMEM181, TRPS1, ZNF713, MEST, CRYBB1, DIO3OS, UROS, ACKR3, STXBP6, MGC24103, LAMP1, OAS1, NGRN, SYNPO2, CDC14B, KCNIP3, TIMP2, SEMA5A,
BABAM2, APOC1, CCR1, NEK11, KCNK2, HMGCL, CRYZ, PID1, LOC440934, MYO1E, LMF1, ARHGAP1, UQCRQ, PTPRO, BAIAP3, MAFK, LGI3, LY86-AS1, KLRC1, CCRL2, WDR43, ARHGAP24, DAP, TMEM47, RANBP3L,
CYP7B1, OSBPL3, PLK3, DRC2, BDNF-AS, ALCAM, YBX2, BHMT2, ANAPC15, PLD1, BLID, EPHB2, SH3RF1, ENKUR, PABIR2, RAB7B, MRPL19, ANKRD55, ZDHHC4, FTCDNL1, IFI44, WIPF1, PALS1, SPANXB1, PNMT,
KCNJ2, TENM3, GDPD2, DRC9, FN1, PWWP2B, GIMAP5, CARHSP1, TBL1X, GNAO1, C1orf53, LRRTM1, KICS2, RGS14, CHRM2, ENTPD1, PLXND1, ADGRG1, USP5, ETV6, WDR7, CCDC85A, MIR1915HG, LMO3, SCARB2,
TMEM187, CHRM3, SIGLEC8, ANOS1, NOCT, PCYOX1, UQCC2, PTRH2, HSPB1, COL9A2, IMPA1, NABP1, TMEM144, SLC48A1, NBL1, BLOC1S6, BATF2, ALDH5A1, IFITM2, PIP4K2A, TM7SF2, RFX8, TSLIG3A, ADAP2, SPSB1,
AZIN1, ITPRIPL2, ARRDC4, PLPPR5, SLC22A3, AK5, RAP2A, HARBI1, SYT11, SERPINB8, PTPN11, TMEM123, FANK1, PARD3B, PPP1R3C, DOCK8, CD248, GNG12, NCAN, TMSB10, TAGLN2, SLC7A5, PRTFDC1, BCAT1, CPNE5,
INSL5, S100Z, DNAI4, RMI2, GLRA3, DRD5, GLDN, CD53, SUCLG2, NDRG1, BIN2, CCDC87, HDAC1, SH3BGRL3, ANKRD13C-DT, PDCD10, WDR47, CD22, ANXA4, NUDT16, SLC16A1, BATF3, MAOB, PCDH11X, CXADRP3,
DENND3, SLC25A33, LOC100288929, KRT17P5, GNPDA1, IFT80, APOLD1, PAX8-AS1, FAM13C, SPR, PDCD6IP, COL1A2, ENAH, LZTS1, LOC100130331, RCSD1, CBLN4, ISG20, KCNQ3, AQP4, LINC-PINT, PFDN6, SOD2, SLC9A9, SP110,
GTPBP4, GRB14, ZNF277, FAM81A, PRDM16, MRO, USB1, LRP2, NDUFAF3, RHBDL2, SIGLEC10, LAMP2, LOC441454, LINC01098, ARHGEF6, METTL8, SCAND1, LOC344593, PCDH9, SYT10, KLHL25, TRIM51G, CRISPLD1, HSDL2, SYNJ2,
GRAMD2B, AMZ1, IFI44L, REST, B9D1, JAG1, DENND2A, NECTIN3, F12, PSMD13, UHMK1, QKI, CTNND1, HSD17B4, LHX2, LIFR, CREM, RAB31, PCDH17, DTD1, TCP11L1, PXMP4, KIAA0930, FMOD, BCL3,
APOD, PHKB, COL11A1, UCP2, FAM86C2P, CXCL12, H1-1, CCDC25, GXYLT2, TEDC1, IFITM1, TNC, RNF141, GPC4, DNAAF9, PSENEN, PEX5L, GHR, TAF13, DNAJC5, KCTD4, SHC2, PPP1R3G, BOLA2, FDX2,
PRDX6, IMPA2, TNFRSF10B, SEMA3D, RBM18, MPST, LINC00839, MCHR1, LDB2, RGS4, FUOM, MORN5, H2BC12, SEMA4A, SLC38A11, BEX3, RPP40, ICAM1, CHCHD5, HES4, OSBPL5, CCN1, DPEP2, UTP25, LRRC7,
VASN, PPFIBP1, RNF11, ENOX2, LDHD, HMGB1P1, DNAAF19, RAB5C, CSRNP3, PDZD2, NIPSNAP3A, LOH12CR2, ASAP1, TTL, PNPLA8, P2RY13, LRRIQ1, FAXDC2, LDOC1, CACUL1, TXN, ZNF853, CYP1B1-AS1, GNAL, GRIP1,
ETFRF1, WWC1, TPST2, SYT17, IGSF3, DSCAM, SLC25A18, E2F1, ACSS3, RYBP, GPR37, TMEM150C, ROMO1, RHBDD2, KCNA5, FARSB, ITGA9, GASK1B, CMAS, C19orf53, TPM3, SMAD3, HSPBP1, C1RL, KYAT3,
RANGAP1, SQOR, CNDP2, SLC2A5, GLG1, DOCK10, NECAP2, ZNF517, GVINP1, VMA21, P2RY2, ANKRD30BP2, C12orf76, YWHAE, LOC729683, IMPACT, CCDC88A, STARD7, RAB7A, FBXL13, IDS, CCL2, FMC1, HMGCS1, GRN,
TOX, TBC1D13, PDYN, MX1, DHRS9, TEX26, ACAN, ALKBH6, ITGB8, NPY, INTU, HIP1R, ATP10A, HES1, GABRA5, TRAM2-AS1, C11orf71, RORB, TMED5, PPIC, NCKAP5, DYNC1I2, BORCS5, SH3GLB1, CD63,
EPB41L2, B3GAT2, SLC2A13, VAV1, STING1, TOMM34, FREM3, C20orf96, RAB10, LOC375196, FARP1, TPP1, PRKCA, CPSF2, ZNF710, PDE11A, PTGES3, P2RY1, SNX9, THBS2, CCNYL1, RGS18, LINC02716, BCL11A, CPPED1,
SLC39A10, TP53TG1, LRMDA, AHR, SDC3, PRMT2IP, SERF1B, RTKN, FAM20A, SERPINI1, PHGDH, SDHAF3, MNDA, FGF7, KIF21A, PLAAT3, MAST3, NDUFAF2, TRIM58, ZRANB3, WDR48, CINP, GBP2, WASL, CIB1,
LIMD2, RNASEL, ACSBG1, URB1-DT, TXNRD1, CRIP2, PTCD2, ACLY, LOC729305, RABEP1, HYOU1, NLN, KANK3, NAT16, C1QL1, SLC17A6, SLC2A9, ABCC9, ABHD16B, WDFY4, CCND1, INPPL1, CSPG4, SST, PMEPA1,
PCDH20, FTH1P20, TMOD2, DCUN1D4, CCDC71L, WDR1, NTN4, DNAJB4, SAT1, MIS18BP1, CTNNA2, DAW1, GAB1, GLB1L2, LINC00320, ACBD5, OLFML2A, HBQ1, IKBIP, VPS35, IFIH1, SSX2B, PDLIM4, SLC15A2, LOC150519,
DIO2, FKBP9, CIMAP3, FAM162A, STX7, LTBP1, FERMT1, LPAR6, FAT4, ARID5B, CHGA, SEMA3C, RAB8B, USP18, RFTN2, S1PR5, NQO1, CISD3, FAM161B, DPCD, TRIP12, PSTK, ERLN, LIX1, MPEG1,
BBIP1, LAMTOR1, ADSS2, FZD2, NIPA2, PLS3, ACVRL1, RIMBP3, HSPA9, VEGFB, LASP1, TSPAN31, ERBB3, PRKAR1A, USP35, NDST1, GCLC, CFAP157, PTRH1, ARMCX2, KCNH8, CRTAP, ELAPOR1, TIMP3, KCNN3,
CLCN3, LGALS8, ZMYM2, COX16, TATDN3, CNIH3, OR7E36P, APLP1, PPP6R1, APOC2, ATP8A1, HCFC2, LOC728743, TMEFF1, GIMAP8, MLKL, RAB5A, FLRT2, COL10A1, PIERCE1, APC, ITCH, ZNF883, PIR, SMOC1,
PCYT1B, TGFB2, CABYR, GPATCH2, NPC2, EIF3J, UQCR11, OVOS1P, SH2B3, ITGA2, CCNA1, ULK4P3, DCN, CCL3, ARHGAP42, SRPK2, FCGR1BP, CYB5D2, ZFHX3, TEX15, UAP1L1, EFCAB11, IQCJ, FGF1, CARTPT,
INPP5D, ANKRD45, ACTL10, HSP90AA1, NLK, ETFB, LRRC10B, PTPRF, MON1A, NSMF, KIF17, ZNF106, BDH2, TINCR, PRKD1, TANC2, RAB11B, GALR1, LOC441601, SPEF1, FBLN5, MINDY4, MAPK8IP1, CAB39, SGCD,
STK32C, PLK2, SYTL3, SECISBP2L, NRP2, PLIN3, GMFG, PPP2R2A, DNAJC16, CARD10, CYP1B1, SYNJ1, ARL8B, SLFN5, BCAP31, HENMT1, CDH13, TBC1D22A, KIF2A, ERMN, MND1, NDUFA3, CD36, CSF2RA, ADH5,
CDH20, DUSP6, ATOX1, SOX13, TSHZ3, PDE1B, SIGLEC11, ITGA6, TMEM176A, QTMAN, STAT1, BLVRB, UACA, C2CD4C, DEPDC7, CD58, NPTX2, VCPIP1, EVI2B, TMEM268, SPA17, NEK6, NPL, GPT2, EML1,
MAL, CST5, SLC30A1, EPS15, COL25A1, VPS41, FTHL17, NEIL2, LCP2, PCDH8, SLC8A3, PCLAF, MRPS33, IDH2, BST2, ANO3, HYDIN, BCAP29, EMC10, PHLDA2, CAST, P3H2, RALA, TRIM36, POLD4,
MMD2, ADAM28, CHI3L1, NIT2, CCL3L1, PRKAR2B, NMU, KATNAL2, STX4, HRH1, PLA2G4A, C21orf91, ADAMTS7, PXDNL, CD109, VWA1, SLC30A10, LRTOMT, MORN2, LOC728819, CDC50A, FXYD7, POLE4, PPP1R2B, SOX10,
NEK3, MTMR6, PAX1, ATP6AP2, CEBPB, TMEM86A, FOXL2, ADRB2, FAM229B, C1D, REEP5, LRRCC1, SOD1, RASAL1, DPYSL3, CCDC127, BBS12, RTF2, CHORDC1, TMC6, LINC00652, SIRPG, CDC42SE2, PLPPR3, DRAM1,
HNRNPH2, VIM, POU2AF1, RLIMP3, C1QC, TNS1, COX6B1, IL1RAP, C1S, GUF1, PIEZO2, TAC3, CYLD, OLIG2, ENPP2, KLHL32, FRZB, SMURF1, TFPI, FMNL2, RAB6A, GEN1, CYB5B, PNLDC1, CABCOCO1,
TP53I13, KIF9, KCNC2, FKBP11, NEK7, DOCK1, C1orf122, GTF2F2, TLR3, CDH4, ZDHHC24, CDV3, RNASEH2C, TNNI3, ERMAP, BACE2, VSIR, CBX4, YWHAEP5, OSBPL8, TLR4, BCL11B, FTH1, IFI30, PARM1,
OR7E156P, RDH10, PFDN1, BMPR2, GNG10, FCGR2A, ACOT13, DEMA1, EPB41L4A, PCDH15, ATPAF1, ABCB1, PRKCQ, SSC4D, CSPG5, TRUB1, TOP1MT, KCTD10, CA2, PRKACB, CD84, TGFBR2, TMEM17, PMP2, NRP1,
COL4A5, FAM199X, EGFR, WASF2, SPX, LDAH, MT1H, DOCK11, EXOC5, NUDT3, SEM1, DMAC2L, RIGI, MRAS, SUSD5, CYRIA, FAS, PJA2, PRR15, F11R, KLF2, EPHB4, MIR3667HG, FAM120AOS, ZNF503,
SEMA5B, GPR160, ABRACL, SPRING1, CASP10, NOP16, LIN28B, TSC22D1, ATP6V0A4, SYDE2, ANLN, XAF1, GOLIM4, SUDS3, ITM2A, IGFBP7, RERG, RAB36, SLC7A10, PIK3CG, RNF181, TMEM44, OAT, HMG20B, ENGASE,
AK7, RALB, FAM225A, NME9, DRC11, SLC7A7, CLIC2, MKX, CCDC178, ALDH6A1, DIPK1C, SEPTIN7, CCDC88C, TRAPPC10, TMEM164, MAST4, CBR1, TAX1BP3, TTYH2, DYSF, AOAH, CDH9, C4orf50, LIMS2, SATL1,
RIMBP2, FYRD1, SH3TC1, GRM5, ZFP36L1, SUMF1, EPAS1, TNIK, NKX3-1, LMBRD2, CENPE, CCDC152, SLIT1, FOSB, ZMPSTE24, COL9A3, DENND1A, TSR1, TLN2, DNAJC25-GNG10, PROS1, DYRK4, PRR5L, C4orf36, SP140,
CHMP1A, TMEM140, MTARC2, CCDC85B, PREX1, PACC1, GADD45GIP1, TTC29, NORAD, ARFGEF2, CHST15, PI15, ST8SIA6, RRM2B, GABRA3, TXNDC17, SHISA3, ANK2, GADD45A, CT45A1, HSPA4, NOSTRIN, LOC100128775, SLC29A4, DRC10,
IFT70A, IFT22, ANKRD42, DSCAML1, ZNF593, SRP14P1, GRIN2B, FTO, GBP5, PTMA, SRI, MET, SKP1, WDR31, AGPAT5, HMGN5, DNAAF11, SCO1, ARHGEF4, MICOS13, GDAP1, PLCL1, ADK, KCNB2, CD52,
C2orf80, NTAN1, DNAJC10, ATRNL1, PHLPP1, RTL8C, SHKBP1, CDC14C, MLF1, GSS, SLC13A5, HMGB3P22, DGKB, TP53RK, DCTN1-AS1, IPO11, HTR2C, CCDC74B, PARP12, FER, UBE2L3, RBM43, CD34, WARS1, SLC44A1,
ADARB2, PDZD11, B9D2, TMEM91, AGMAT, FES, GHITM, ABCG2, QPRT, TTN, SLC12A8, TBC1D10C, ROR2, SMARCA5, DMWD, C3orf52, RASGEF1B, ABITRAM, CEBPA, RHPN1, CCK, SOX9-AS1, DDA1, FOXK2, HEPACAM,
TWF1, SCFD2, ERLEC1, CYSTM1, PLCE1, WNT10A, CFAP221, CTNNA1, LYRM4, KLHL5, RAN, GUCY1A1, CFAP251, SMAP1, PPM1N, NKX6-2, DIPK1A, ALDH2, CLDN1, GPD1L, HMGB3, PTGFRN, CDT1, OSR1, SIK1,
CNTNAP2, STX17-AS1, APOOL, CMBL, RASAL2, CHURC1, GPSM2, HSPD1, TRIM56, GARIN1B, SHISA9, SMARCAL1, RRP36, MFSD2A, PLAC9, BMP6, CRIM1, UBLCP1, PECAM1, SERPINE2, MASTL, PCDH18, DLAT, CMTM3, CENPS,
RASD2, ABCA9, CFAP119, DNAAF4, CYTH4, VPS26C, SKIL, SDC4, A2M, BASP1, ZC3HAV1L, ID3, CCDC150, TRIM22, WDR86, GTF2E1, AKAP19, DNAH7, WASHC3, NDUFAF8, PTP4A2, FBXO7, SIK3, GAMT, FOLH1,
STK24, SKAP2, AGPAT1, EMP2, SLC12A2, TNFSF13, CNP, TCF7L2, BTNL10P, OR7E24, PRELID2, CC2D2B, MTA3, LRRC8D, AHCYL2, COBLL1, SYNM, OSBPL10, XPR1, TBC1D7, ATP6V1E2, SEPTIN10, LOC100129781, USP11, TPPP3,
BCL6B, SHB, DAD1, SNRPD2, CLIC5, CX3CR1, JAKMIP1, B3GALT2, TMBIM1, CACNA1E, TMEM121, C16orf95, RAB22A, POU6F2, HSPH1, GSTZ1, SMOC2, MBOAT2, CACNA1C, GPR6, INSYN2B, SLC1A1, GAS2, MITF, BBS2,
ETS2, PRKX, NUS1, GPAM, FADS2, ACY3, ZCCHC24, PRAF2, MRPL55, MRPS16, RASL10A, STYK1, LOC727799, P2RY14, CHRNA7, PSMB10, MYLK, GPATCH4, CDC42, RND3, CDKN1C, KDELR2, ISG15, AAGAB, PCDH19,
MARCHF4, TMEM132B, PMAIP1, VILL, TRIML2, PTGDS, CENPN, NOG, SLC35D2, GSTK1, TSPAN3, FAM149A, RND1, FGFR1OP2, CACNB1, USP12, OR2M1P, ADGRB1, GCFC2, PCDH7, CXCL16, CCDC14, PPP2R5C, PRSS35, SIPA1,
PGRMC1, DOCK5, REEP1, ATP5ME, UNC93B1, GLT8D2, MID1IP1, CMTM8, KPNA4, VAC14, GLRX2, GLO1, RAB6C, B4GALT2, KHDRBS2, QTRT2, PALMD, LOC100132831, PYCR2, SREBF1, POMP, STOX1, DNAJB9, CDK5R2, RNASE1,
SHISA7, NLGN4Y, FOXD1, EEIG1, FBN1, ACSL4, NETO1, GPR34, TMED2, LORICRIN, UBE2H, SELENBP1, RASGRF2, HSP90B1, EFHB, SEC16B, CORT, FLI1, FDFT1, ATP11A, CDC27, LRP11, NNT, TAMALIN, VSTM4,
PML, WNT3, ARC, LIAT1, LGALS1, RUNX1, SHC3, CYFIP1, OMG, CYRIB, CLINT1, VWA3A, GBP4, ZMAT3, GPR62, MMP28, L3MBTL3, ABCA8, WNT4, GALM, CLPB, ARID5A, EPHA3, TPRXL, RSPO4,
MT1X, MBNL1, BEX4, CRB2, TMEM232, IFITM4P, POU2AF3, FAP, DLX6, LRRC34, PDZRN3, SENP8, LRRTM2, GLI3, MACIR, RHEB, ACTR3, DRC8, PWWP3B, PLPPR1, BMP7, OPA1, ASCL2, RXRA, CCDC91,
FAM161A, SOWAHC, PDZD8, PFKFB2, RHOT1, TMBIM6, LOC100129361, SCG2, DAP3, ICAM5, LNPK, PGR, SLC7A11, LOC100294033, CYP46A1, PTPN5, SLC22A23, SH3BGRL2, SFTPC, SCD, MYRF, MCF2, NDUFS5, MX2, DNAJC6,
MRPS25, MIR137HG, TCHH, SFRP2, FRMPD2, CEBPD, SGK2, PEX19, SCOC, S100A16, TEX9, GSTO2, TCFL5, SPTLC1, PDE4D, RNF13, TMEM165, PEG3, DLC1, PIF1, UGGT2, MSANTD3, CAPN13, UBE2V2, CFTR,
PTPRK, DNAJC24, G3BP2, CLEC14A, NPAS3, DNAJA4, GLOD4, AASS, PSME4, ANHX, FBXL7, ADSS1, QDPR, FGR, RP9P, DNAI3, OSCP1, JUNB, PRXL2A, LGALS2, NEURL1B, RIIAD1, ARL1, ARLN, ABCA1,
PXDN, LOC389199, CHL1, SLC35A2, FOXF1, CFAP43, SDF2L1, TP53BP2, NCALD, FKRP, NME2, LAMA3, LACTB2, CTXN3, CAPZB, KLHL4, RNF175, CETN2, ATP5F1E, NPNT, RAD51B, CLCN6, CDC42EP2, CACNA2D1, NCAM1,
SCARA3, CD27, PHLDB3, NICOL1, OTUD6B, NELL1, DNAJC19, CLCA4, CTTNBP2, SNX7, YES1, CD4, LZIC, COPS9, OLFM4, ELFN2, RBM34, TMEM53, FAM78A, AMFR, KCNJ8, TXNL4A, TUBB4B, TLCD5, MAGEL2,
LARS2, OSBPL1A, VWC2L, FGFR3, SH3BGR, IDH3A, PRKAG2, LIPA, NAALAD2, STBD1, MIR663AHG, ACTB, LOC442113, UXS1, PLEKHM3, SLC23A2, AKR1C3, VBP1, CHP1, NNMT, SGSH, SFTA1P, COLCA1, VWF, YWHAG,
PLEKHB1, TMEM33, RPRM, DOK5, RAB6B, DYNLT3, FADS1, AADAT, SESN3, SDK2, FILIP1, MRPL49, AKAP13, RADX, TAPBPL, KCNH5, MYOT, CAMK1G, FAM204A, ATL1, DNAL1, CMIP, BRD3OS, TLR7, EPHA10,
OCIAD1, CCDC74A, ZFYVE1, PALLD, TCL1B, BCO2, PFKFB3, CFAP90, TPGS1, TXNDC9, CHST1, TAPT1-AS1, BRAP, TMEM208, AMPD3, SUB1, NUDT21, NR2E1, TSTD1, MMP17, RHOC, SRD5A3, RARRES2, GNG7, IER5L,
FAM171A1, NANOS3, AMOT, CAVIN2, SMIM10L2A, VWDE, LINC01260, MRPS15, MRPL1, CSGALNACT1, PLCG2, ISYNA1, TUSC2, FAM86B1, STARD3NL, SRP19, FOXQ1, CAP1, CERS1, STK3, LGALS9C, PPP1R14A
